Organism: Homo sapiens
Source: Harmonizome dataset GeneRIF Biological Term Annotations
Set type: biological term
Association: gene-biological term associations from literature-supported statements describing functions of genes
Measurement: association by literature curation

Genes (51):
- ABCA1 (ATP binding cassette subfamily A member 1)
- ADIPOQ (adiponectin, C1Q and collagen domain containing)
- APOA4 (apolipoprotein A4)
- ARG1 (arginase 1)
- CASP3 (caspase 3)
- CCR2 (C-C motif chemokine receptor 2)
- CD14 (CD14 molecule)
- CD36 (CD36 molecule (CD36 blood group))
- CD40 (CD40 molecule)
- CD68 (CD68 molecule)
- COMT (catechol-O-methyltransferase)
- CRP (C-reactive protein)
- CXCL5 (C-X-C motif chemokine ligand 5)
- CYBA (cytochrome b-245 alpha chain)
- CYBB (cytochrome b-245 beta chain)
- DUOX1 (dual oxidase 1)
- ENG (endoglin)
- ESR1 (estrogen receptor 1)
- FGFR2 (fibroblast growth factor receptor 2)
- HIF1A (hypoxia inducible factor 1 subunit alpha)
- IGF1 (insulin like growth factor 1)
- IL6 (interleukin 6)
- LPA (lipoprotein(a))
- MIR143 (microRNA 143)
- MIR145 (microRNA 145)
- MMP9 (matrix metallopeptidase 9)
- MTHFR (methylenetetrahydrofolate reductase)
- NOS3 (nitric oxide synthase 3)
- NOX4 (NADPH oxidase 4)
- OLR1 (oxidized low density lipoprotein receptor 1)
- PCSK9 (proprotein convertase subtilisin/kexin type 9)
- PECAM1 (platelet and endothelial cell adhesion molecule 1)
- PLAT (plasminogen activator, tissue type)
- PLIN2 (perilipin 2)
- PNPLA3 (patatin like domain 3, 1-acylglycerol-3-phosphate O-acyltransferase)
- PON1 (paraoxonase 1)
- PPARG (peroxisome proliferator activated receptor gamma)
- PTAFR (platelet activating factor receptor)
- PTGER2 (prostaglandin E receptor 2)
- PTGIR (prostaglandin I2 receptor)
- PTH (parathyroid hormone)
- PTX3 (pentraxin 3)
- RTN4 (reticulon 4)
- SAA1 (serum amyloid A1)
- SAMD1 (sterile alpha motif domain containing 1)
- SELE (selectin E)
- SELP (selectin P)
- TNFRSF10B (TNF receptor superfamily member 10b)
- TNFRSF11B (TNF receptor superfamily member 11b)
- TNFSF10 (TNF superfamily member 10)
- UMOD (uromodulin)

Set: intima
